Set: regulation of neurogenesis (GO:0050767)
Species: Danio rerio
Database: FishEnrichr library GO Biological Process 2018
Set type: genes annotated to a Gene Ontology biological process

Genes (51):
- gata3 (GATA binding protein 3)
- appb (amyloid beta precursor protein b)
- sox10 (SRY-box transcription factor 10)
- hey1 (hes related family bHLH transcription factor with YRPW motif 1)
- btbd6a (BTB domain containing 6a)
- gnl3 (G protein nucleolar 3)
- cxcr5 (chemokine (C-X-C motif) receptor 5)
- bhlhe40 (basic helix-loop-helix family, member e40)
- hes1 (hes family bHLH transcription factor 1)
- gnl2 (G protein nucleolar 2)
- hdac1 (histone deacetylase 1)
- glra4a (glycine receptor, alpha 4a)
- sirt1 (sirtuin 1)
- casz1 (castor zinc finger 1)
- hes4 (hes family bHLH transcription factor 4)
- bdnf (brain derived neurotrophic factor)
- atoh7 (atonal bHLH transcription factor 7)
- hes6 (hes family bHLH transcription factor 6)
- hes2
- si:ch211-269m15
- fgf19 (fibroblast growth factor 19)
- helt (helt bHLH transcription factor)
- id2a (inhibitor of DNA binding 2a)
- gli1 (GLI family zinc finger 1)
- glra1 (glycine receptor, alpha 1)
- mecp2 (methyl CpG binding protein 2)
- ctbp2a (C-terminal binding protein 2a)
- alk (ALK receptor tyrosine kinase)
- zbtb16a (zinc finger and BTB domain containing 16a)
- gli3 (GLI family zinc finger 3)
- id1 (inhibitor of DNA binding 1, HLH protein)
- lef1 (lymphoid enhancer binding factor 1)
- hey2 (hes related family bHLH transcription factor with YRPW motif 2)
- med23 (mediator complex subunit 23)
- ascl1a (achaete-scute family bHLH transcription factor 1a)
- dmbx1a (diencephalon/mesencephalon homeobox 1a)
- olig2 (oligodendrocyte lineage transcription factor 2)
- neurog1 (neurogenin 1)
- olig4 (oligodendrocyte transcription factor 4)
- neurod6a (neuronal differentiation 6a)
- dmbx1b (diencephalon/mesencephalon homeobox 1b)
- ntf3 (neurotrophin 3)
- her7 (hairy and enhancer of split related-7)
- mosmob (modulator of smoothened b)
- fgf3 (fibroblast growth factor 3)
- nlk1 (nemo-like kinase, type 1)
- dicer1 (dicer 1, ribonuclease III)
- her8
- ascl1b (achaete-scute family bHLH transcription factor 1b)
- bhlhe41 (basic helix-loop-helix family, member e41)
- notch1a (notch receptor 1a)
